Organism: Homo sapiens
Source: Enrichr library Enrichr Users Contributed Lists 2020
Set type: gene lists contributed by users
Resource: https://maayanlab.cloud/Enrichr

Genes (166):
ADAR AFG3L2 AHSA1 AHSG ANXA2R ARCN1 ATAD3A ATAD3B ATAD3C ATP5F1A ATP5F1C BAG2 BCLAF1 C4A C4B C4B_2 CAND1 CAPZA1 CAPZA2 CAPZB CAT CCDC88A CDC123 CLTC CNOT1
CNOT10 CNOT11 CNOT12 CNOT2 CNOT3 CNOT6 CNOT6L CNOT7 CNOT8 CNOT9 COPB1 COPB2 COXFA4 CP CPSF6 CPVL CS CTBP1 DDX19A DDX39A DDX5 DHX9 DLD DNAJA2 DNAJC13
DSC1 DSG1 DSP EEF1E1 EEF1G EFTUD2 ERLIN1 ESYT1 ETFA FBL FGG GLUD1 GLUD2 GPATCH8 HNRNPR HP HPR HSD17B11 HSPA4 HTATIP2 IDH2 IGHG1 IGHG2 IGHG3 IGHG4
IGKC ILF3 IPO5 ITIH4 LBR MCM4 MCM6 MCM7 MTHFD1 MYH9 NCAPH NUCKS1 NUDT21 OAS2 OSBPL8 OXA1L P4HA1 PHB2 PIP PNISR PRKDC PRSS1 PRSS2 PRSS3 PRSS3P2
PSMA7 PSMB4 PSMD2 PSMD3 PYGL RAB35 RBM15 RPL13A RPL18 RPL18A RPL21 RPL23 RPL24 RPL26 RPL26L1 RPL27A RPL29 RPL3 RPL32 RPL37A RPL37AP8 RPL4 RPL5 RPL6 RPL7
RPL8 RPL9 RPS11 RPS15A RPS2 RPS26 RPS26P11 RPS27 RPS3 RPS4X RPS6 RPS9 RSRC1 S100A8 S100A9 SBSN SDHA SERF2 SLC25A11 SLC25A3 SLC25A5 SMARCA2 SMC1A SMC3 SMC4
SMIM12 SNRPE SPRR2A SPRR2B SPRR2D SPRR2E SPRR2F SPRR2G SSR4 SUCLG1 THRAP3 TRA2B UBB USP7 VDAC2 VPS13C

Set: CNOT3 interacting proteins
